Organism: Homo sapiens
Source: Probes & Drugs

Targets (4):
- CYP2C19 (cytochrome P450 family 2 subfamily C member 19): biochemical pActivity 4.37
- CYP3A4 (cytochrome P450 family 3 subfamily A member 4): biochemical pActivity 4.82
- PDE4B (phosphodiesterase 4B): cellular pActivity 5.7
- PDE4D (phosphodiesterase 4D): inhibitor, allosteric modulator; biochemical pActivity 7.5; cellular pActivity 6.9; drug target

Compound: Zatolmilast
